Bothrops mattogrossensis: curated Gene Ontology annotations
Source: UniProt-GOA
Evidence codes: EXP inferred from experiment

A2-type glycerophospholipase activity (molecular function, GO:0004623)
- P0DMK1 (Basic phospholipase A2 BmatTX-III): enables, EXP PMID:24724078

L-amino-acid oxidase activity (molecular function, GO:0001716)
- B3EWI9 (L-amino-acid oxidase): enables, EXP PMID:22438972

L-phenylalaine oxidase activity (molecular function, GO:0106329)
- B3EWI9: enables, EXP PMID:22438972

extracellular region (cellular component, GO:0005576)
- B3EWI9: located in, EXP PMID:22438972
- P0DMJ9 (Basic phospholipase A2 homolog BmatTX-I): located in, EXP PMID:24724078
- P0DMK1: located in, EXP PMID:24724078
- P0DUN8 (Basic phospholipase A2 homolog BmatTX-IV): located in, EXP PMID:31340737
- P0DMK0 (Basic phospholipase A2 homolog BmatTX-II): located in, EXP PMID:24724078
